# lacrimal gland development

Organism: Mus musculus
Source: Gene Ontology annotations
Aspect: biological process
Evidence codes: IEA electronic annotation; IMP mutant phenotype; ISO sequence orthology

The process whose specific outcome is the progression of the lacrimal gland over time, from its formation to the mature structure. The lacrimal gland produces secretions that lubricate and protect the cornea of the eye.

Genes annotated directly (8):
- Fgf10 (fibroblast growth factor 10): acts upstream of or within, IMP PMID:10821755; IMP (results in development of lacrimal gland) PMID:10964474; IMP (results in development of lacrimal gland) PMID:15654336 | involved in, IEA; ISO
- Fgfr2 (fibroblast growth factor receptor 2): acts upstream of or within, IMP PMID:10821755
- Foxc1 (forkhead box C1): acts upstream of or within, IMP PMID:16470615
- Igsf3 (immunoglobulin superfamily, member 3): involved in, IEA; ISO
- Muc19 (mucin 19): acts upstream of or within, IMP PMID:37475871
- Pax6 (paired box 6): acts upstream of or within, IMP PMID:10821755
- Sox10 (SRY (sex determining region Y)-box 10): acts upstream of or within, IMP PMID:24924191
- Sox9 (SRY (sex determining region Y)-box 9): acts upstream of or within, IMP PMID:24924191

Identifier: GO:0032808
Parent terms: is a gland development; part of exocrine system development
